Organism: Schizosaccharomyces pombe
Source: PomBase single-locus phenotype annotations

Genes whose perturbation gives this phenotype (1):
- cta3 (P-type calcium transport ATPase Cta3): cta3delta (deletion, Substance quantification) PMID:2145281

Phenotype: decreased calcium export
A cellular process phenotype observed in the vegetative growth phase of the life cycle in which the export of calcium ions out of a cell occurs to a lower extent than normal.
Identifier: FYPO:0001952
Synonyms: decreased calcium efflux from cell; decreased calcium export during vegetative growth; decreased calcium ion export; decreased cellular calcium export; reduced calcium export
Parent terms: is a abnormal calcium export
